# MP_MICROMELIA

Organism: Mus musculus
Source: MSigDB 2026.2.Mm, Mammalian Phenotype Ontology

disproportionately short or small limbs

Members (6):
Npr2 Col2a1 Gdf5 Col11a1 Nubp2 Cyp51

Exact source: MP:0008736
